# regulation of chondrocyte differentiation (GO:0032330)

Organism: Homo sapiens
Source: miEAA, GO Annotations indirect mature

microRNAs (223):
hsa-miR-1-3p, hsa-miR-1207-5p, hsa-miR-1229-3p, hsa-miR-124-3p, hsa-miR-125a-5p, hsa-miR-1267, hsa-miR-1273h-5p, hsa-miR-1277-5p, hsa-miR-129-5p, hsa-miR-1306-5p, hsa-miR-1323, hsa-miR-1324, hsa-miR-1343-5p, hsa-miR-150-5p, hsa-miR-155-5p, hsa-miR-17-5p, hsa-miR-182-3p, hsa-miR-185-3p, hsa-miR-190a-3p, hsa-miR-200c-3p, hsa-miR-202-5p, hsa-miR-203a-3p, hsa-miR-2054, hsa-miR-2110, hsa-miR-214-3p,
hsa-miR-218-5p, hsa-miR-221-3p, hsa-miR-222-3p, hsa-miR-26b-5p, hsa-miR-27b-5p, hsa-miR-28-3p, hsa-miR-302d-3p, hsa-miR-3074-5p, hsa-miR-30b-3p, hsa-miR-30c-1-3p, hsa-miR-30c-2-3p, hsa-miR-3126-5p, hsa-miR-3149, hsa-miR-3150a-3p, hsa-miR-3151-5p, hsa-miR-3163, hsa-miR-3166, hsa-miR-3175, hsa-miR-320a-3p, hsa-miR-320b, hsa-miR-320c, hsa-miR-320d, hsa-miR-323a-3p, hsa-miR-329-3p, hsa-miR-335-5p,
hsa-miR-337-3p, hsa-miR-33a-5p, hsa-miR-3606-3p, hsa-miR-3613-3p, hsa-miR-362-3p, hsa-miR-3667-3p, hsa-miR-3667-5p, hsa-miR-367-5p, hsa-miR-3672, hsa-miR-3685, hsa-miR-3689a-3p, hsa-miR-3689b-3p, hsa-miR-3689c, hsa-miR-369-3p, hsa-miR-3714, hsa-miR-371a-5p, hsa-miR-371b-5p, hsa-miR-372-3p, hsa-miR-372-5p, hsa-miR-373-5p, hsa-miR-374a-5p, hsa-miR-374b-5p, hsa-miR-374c-5p, hsa-miR-375-3p, hsa-miR-380-3p,
hsa-miR-384, hsa-miR-3941, hsa-miR-3977, hsa-miR-410-3p, hsa-miR-4253, hsa-miR-4260, hsa-miR-4269, hsa-miR-4271, hsa-miR-4273, hsa-miR-4278, hsa-miR-4282, hsa-miR-4283, hsa-miR-4291, hsa-miR-4297, hsa-miR-4300, hsa-miR-4310, hsa-miR-4423-5p, hsa-miR-4424, hsa-miR-4429, hsa-miR-4456, hsa-miR-4468, hsa-miR-4477a, hsa-miR-4489, hsa-miR-4492, hsa-miR-4498,
hsa-miR-4505, hsa-miR-450a-2-3p, hsa-miR-4514, hsa-miR-4524a-3p, hsa-miR-4651, hsa-miR-4659a-5p, hsa-miR-4659b-5p, hsa-miR-4667-5p, hsa-miR-4668-5p, hsa-miR-4677-5p, hsa-miR-4692, hsa-miR-4699-3p, hsa-miR-4700-5p, hsa-miR-4719, hsa-miR-4722-3p, hsa-miR-4725-3p, hsa-miR-4731-5p, hsa-miR-4734, hsa-miR-4742-5p, hsa-miR-4761-3p, hsa-miR-4762-5p, hsa-miR-4763-3p, hsa-miR-4776-3p, hsa-miR-4789-3p, hsa-miR-4789-5p,
hsa-miR-4797-5p, hsa-miR-496, hsa-miR-5001-5p, hsa-miR-5002-5p, hsa-miR-5007-5p, hsa-miR-5011-5p, hsa-miR-510-3p, hsa-miR-513a-3p, hsa-miR-513b-5p, hsa-miR-513c-3p, hsa-miR-526b-5p, hsa-miR-541-3p, hsa-miR-548a-3p, hsa-miR-548ar-3p, hsa-miR-548as-3p, hsa-miR-548az-3p, hsa-miR-548c-3p, hsa-miR-548e-3p, hsa-miR-548f-3p, hsa-miR-548n, hsa-miR-548o-3p, hsa-miR-5572, hsa-miR-5581-5p, hsa-miR-5582-3p, hsa-miR-5590-5p,
hsa-miR-5591-5p, hsa-miR-5692b, hsa-miR-5692c, hsa-miR-5787, hsa-miR-590-3p, hsa-miR-593-3p, hsa-miR-593-5p, hsa-miR-603, hsa-miR-605-3p, hsa-miR-608, hsa-miR-6090, hsa-miR-6132, hsa-miR-616-5p, hsa-miR-6501-5p, hsa-miR-6512-5p, hsa-miR-654-5p, hsa-miR-655-3p, hsa-miR-6715b-5p, hsa-miR-6726-5p, hsa-miR-6727-3p, hsa-miR-6739-3p, hsa-miR-6747-3p, hsa-miR-6756-5p, hsa-miR-6763-5p, hsa-miR-6766-5p,
hsa-miR-6769a-5p, hsa-miR-6769b-5p, hsa-miR-6779-5p, hsa-miR-6780a-5p, hsa-miR-6780b-5p, hsa-miR-6782-5p, hsa-miR-6788-5p, hsa-miR-6789-5p, hsa-miR-6800-3p, hsa-miR-6808-5p, hsa-miR-6810-5p, hsa-miR-6822-3p, hsa-miR-6824-5p, hsa-miR-6825-5p, hsa-miR-6827-5p, hsa-miR-6836-5p, hsa-miR-6857-5p, hsa-miR-6862-5p, hsa-miR-6864-3p, hsa-miR-6868-3p, hsa-miR-6873-5p, hsa-miR-6875-5p, hsa-miR-6885-3p, hsa-miR-6893-5p, hsa-miR-7156-5p,
hsa-miR-7157-5p, hsa-miR-744-3p, hsa-miR-760, hsa-miR-762, hsa-miR-767-5p, hsa-miR-7845-5p, hsa-miR-7974, hsa-miR-7977, hsa-miR-8055, hsa-miR-8057, hsa-miR-8066, hsa-miR-8089, hsa-miR-8485, hsa-miR-887-5p, hsa-miR-889-3p, hsa-miR-9-3p, hsa-miR-920, hsa-miR-92a-2-5p, hsa-miR-92b-3p, hsa-miR-939-5p, hsa-miR-940, hsa-miR-941, hsa-miR-99b-5p
